Phenotype: small otic capsule
Species: Mus musculus
Database: Mouse Genome Informatics, Mammalian Phenotype annotations of single-gene genotypes
Description: reduced size of the cartilage or bony capsule surrounding the inner ear mechanism
Identifier: MP:0006288
Synonyms: small auditory capsule
Parent terms: is a abnormal otic capsule morphology
Child terms with annotated genes: otic capsule hypoplasia (2)

Genes whose perturbation gives this phenotype (6):
- Chrd (chordin): Chrd<tm1Emdr>/Chrd<tm1Emdr> PMID:12810603
- Fgf10 (fibroblast growth factor 10): Fgf10<tm1Ska>/Fgf10<tm1Ska> PMID:11062007
- Fgfr2 (fibroblast growth factor receptor 2): Fgfr2<tm1.1Dsn>/Fgfr2<tm1.1Dsn> PMID:10631169; Fgfr2<tm3Dsn>/Fgfr2<tm3Dsn> PMID:11180951
- Osbpl2 (oxysterol binding protein-like 2): Osbpl2<em1Cya>/Osbpl2<em1Cya> PMID:35041619
- Prrx1 (paired related homeobox 1): Prrx1<tm1Tex>/Prrx1<tm1Tex> PMID:9729491
- Six1 (sine oculis-related homeobox 1): Six1<tm1Mair>/Six1<tm1Mair> PMID:12834866

Further genes annotated to more specific terms (2):
Dlx5, Gbx2
